# NONHSAG008532

Organism: Homo sapiens
Source: miEAA, NPInter mature

microRNAs (6):
- hsa-miR-185-3p
- hsa-miR-27b-3p
- hsa-miR-296-3p
- hsa-miR-342-3p
- hsa-miR-4306
- hsa-miR-4644
